Organism: Drosophila melanogaster
Source: Gene Ontology annotations
Aspect: biological process
Evidence codes: IMP mutant phenotype

Genes annotated directly (2):
- fws (four way stop): involved in, IMP PMID:27481842
- scat (scattered): involved in, IMP PMID:27481842

GO term: acrosome assembly
The formation of the acrosome from the spermatid Golgi.
Identifier: GO:0001675
Synonyms: acrosome formation
Parent terms: is a developmental process involved in reproduction; is a cellular component assembly involved in morphogenesis; is a cellular process involved in reproduction in multicellular organism; is a secretory granule organization; is a organelle assembly; part of spermatid development
